Organism: Homo sapiens
Source: Enrichr library UK Biobank GWAS v1
Set type: genes mapped to variants associated with a trait
Resource: https://www.ukbiobank.ac.uk/tag/gwas/

Genes (23):
- TNXB (tenascin XB)
- CLEC16A (C-type lectin domain containing 16A)
- NFKB1 (nuclear factor kappa B subunit 1)
- HLA-DRB1 (major histocompatibility complex, class II, DR beta 1)
- SMARCE1 (SWI/SNF related BAF chromatin remodeling complex subunit E1)
- IL7R (interleukin 7 receptor)
- IL2RA (interleukin 2 receptor subunit alpha)
- MCCD1 (mitochondrial coiled-coil domain 1)
- IL6R (interleukin 6 receptor)
- ENSA (endosulfine alpha)
- LTB (lymphotoxin beta)
- HLA-DQA1 (major histocompatibility complex, class II, DQ alpha 1)
- EMSY (EMSY transcriptional repressor, BRCA2 interacting)
- TDRKH (tudor and KH domain containing)
- OVOL1 (ovo like transcriptional repressor 1)
- FLG (filaggrin)
- LHX1 (LIM homeobox 1)
- FKBPL (FKBP prolyl isomerase like)
- IVL (involucrin)
- IL13 (interleukin 13)
- SPRR4 (small proline rich protein 4)
- S100A7 (S100 calcium binding protein A7)
- ZBTB46 (zinc finger and BTB domain containing 46)

Gene set: Self-reported eczema/dermatitis 20002 1452
